Organism: Caenorhabditis elegans
Source: Gene Ontology annotations
Aspect: molecular function
Evidence codes: IBA biological aspect of ancestor; IDA direct assay; IEA electronic annotation

Genes annotated directly (4):
- apn-1 (Apurinic-apyrimidinic endonuclease): enables, IDA PMID:15907773; IBA
- exo-3 (DNA-(apurinic or apyrimidinic site) endonuclease;exodeoxyribonuclease III): enables, IDA PMID:15907773; IDA PMID:16171399; IBA
- F38E9.1 (PLCXc domain-containing protein): enables, IEA; IBA
- ZK856.5 (Metallophos domain-containing protein): enables, IBA

Genes annotated directly: enables, IEA (19):
- plc-3 (1-phosphatidylinositol 4,5-bisphosphate phosphodiesterase gamma plc-3)
- pde-4 (Phosphodiesterase;putative 3',5'-cyclic-AMP phosphodiesterase pde-4)
- ZC155.4 (GP-PDE domain-containing protein)
- pde-3 (Phosphodiesterase;putative 3',5'-cyclic phosphodiesterase pde-3)
- plc-1 (1-phosphatidylinositol 4,5-bisphosphate phosphodiesterase epsilon-1;Phosphoinositide phospholipase C)
- plc-4 (Phosphoinositide phospholipase C)
- pde-2 (putative 3',5'-cyclic phosphodiesterase pde-2)
- T09B9.3 (glycerophosphodiester phosphodiesterase family protein)
- gpcp-1 (Putative glycerophosphocholine phosphodiesterase GPCPD1 homolog 1)
- pde-5 (putative 3',5'-cyclic phosphodiesterase pde-5)
- egl-8 (1-phosphatidylinositol 4,5-bisphosphate phosphodiesterase;1-phosphatidylinositol 4,5-bisphosphate phosphodiesterase beta egl-8;Phosphoinositide phospholipase C)
- pde-1 (Phosphodiesterase;putative 3',5'-cyclic phosphodiesterase pde-1)
- pll-1 (Phosphoinositide phospholipase C)
- gpcp-2 (Putative glycerophosphocholine phosphodiesterase GPCPD1 homolog 2)
- plc-2 (Phosphoinositide phospholipase C)
- pde-6 (Phosphodiesterase;putative 3',5'-cyclic phosphodiesterase pde-6)
- tdpo-1 (Tyrosyl-DNA phosphodiesterase 1;UBC core domain-containing protein;putative tyrosyl-DNA phosphodiesterase)
- T22G5.1 (GP-PDE domain-containing protein)
- T12B3.3 (GP-PDE domain-containing protein)

Further genes annotated to more specific terms (18):
- asm-1 (Sphingomyelin phosphodiesterase 1)
- asm-2 (Sphingomyelin phosphodiesterase 2)
- asm-3 (Putative sphingomyelin phosphodiesterase asm-3;Sphingomyelin phosphodiesterase)
- C25E10.12 (UPF0046 protein C25E10.12)
- F09G2.8 (putative phospholipase D F09G2.8)
- F13H10.5 (glycerophosphocholine cholinephosphodiesterase)
- fan-1 (Fanconi-associated nuclease;Fanconi-associated nuclease 1 homolog)
- fic-1 (Protein adenylyltransferase fic-1)
- gtnt-47 (Glycosyltransferase family 92 protein)
- K07C11.7 (Calcineurin-like phosphoesterase domain-containing protein;UPF0046 protein K07C11.7)
- nape-1 (N-acyl-phosphatidylethanolamine-hydrolyzing phospholipase D 1)
- nape-2 (N-acyl-phosphatidylethanolamine-hydrolyzing phospholipase D 2)
- pld-1 (Phospholipase)
- R05D11.9 (Sphingomyelin phosphodiesterase 4)
- T03G6.3 (Ectonucleotide pyrophosphatase/phosphodiesterase family member 6)
- T07D4.2 (UPF0046 protein T07D4.2)
- T27F6.6 (Putative neutral sphingomyelinase)
- tdpt-1 (5'-tyrosyl-DNA phosphodiesterase)

GO term: phosphoric diester hydrolase activity
Catalysis of the hydrolysis of a phosphodiester to give a phosphomonoester and a free hydroxyl group.
Identifier: GO:0008081
Parent terms: is a phosphoric ester hydrolase activity
Child terms with annotated genes: cyclic-nucleotide phosphodiesterase activity (9); phosphodiesterase I activity (1); C-type glycerophospholipase activity (7); D-type glycerophospholipase activity (4); sphingomyelin phosphodiesterase activity (5); glycerophosphodiester phosphodiesterase activity (6); protein adenylylhydrolase activity (1); glycerophosphocholine phosphodiesterase activity (2); glycerophosphocholine cholinephosphodiesterase activity (2); tyrosyl-DNA phosphodiesterase activity (3)
